Organism: Homo sapiens
Source: Harmonizome dataset GeneSigDB Published Gene Signatures
Set type: PubMedID
Association: gene-PubMedID associations by PubMedID of publication reporting gene signature
Measurement: association by data aggregation

Genes (21):
- ACAA2 (acetyl-CoA acyltransferase 2)
- ADA (adenosine deaminase)
- C1QB (complement C1q B chain)
- CDH11 (cadherin 11)
- COL11A1 (collagen type XI alpha 1 chain)
- FCGR3B (Fc gamma receptor IIIb)
- GPX7 (glutathione peroxidase 7)
- NINJ1 (ninjurin 1)
- OLFML2B (olfactomedin like 2B)
- PCOLCE (procollagen C-endopeptidase enhancer)
- PHC2 (polyhomeotic homolog 2)
- POSTN (periostin)
- PRDM2 (PR/SET domain 2)
- RARRES2 (retinoic acid receptor responder 2)
- RHOC (ras homolog family member C)
- RUNX1 (RUNX family transcription factor 1)
- SFRP4 (secreted frizzled related protein 4)
- SULF1 (sulfatase 1)
- TCEA2 (transcription elongation factor A2)
- TIMP1 (TIMP metallopeptidase inhibitor 1)
- VCAN (versican)

Gene set: 15023835-Figure3a
Study: PMID:15023835
Link: http://genesigdb.org/genesigdb/signaturedetail.jsp?signatureId=15023835-Figure3a
